protein binding (part 4 of 4)
Rattus norvegicus, Gene Ontology annotations

Binding to a protein.

Identifier: GO:0005515
Synonyms: protein amino acid binding
Parent terms: is a binding
Child terms with annotated genes: SNARE binding (90); opsonin binding (21); complement binding (28); farnesylated protein binding (1); G-protein alpha-subunit binding (43); fibronectin binding (37); p53 binding (74); opsin binding (5); dystroglycan binding (14); signaling receptor binding (1385); calmodulin binding (122); lamin binding (19); profilin binding (12); beta-catenin binding (108); cytoskeletal protein binding (988); transcription factor binding (652); Wnt-protein binding (30); growth factor binding (147); enzyme binding (2325); protein domain specific binding (786); cytokine binding (144); clathrin binding (50); cyclin binding (33); hemoglobin binding (12); GTP-dependent protein binding (26); beta-2-microglobulin binding (12); kininogen binding (4); heat shock protein binding (152); translation initiation factor binding (32); G-protein beta-subunit binding (25); G-protein gamma-subunit binding (3); haptoglobin binding (3); ubiquitin-like protein binding (108); copper-dependent protein binding (3); GTPase activating protein binding (24); apolipoprotein binding (19); very-low-density lipoprotein particle binding (5); inhibin binding (5); nodal binding (4); co-receptor binding (11); histone binding (173); identical protein binding (2394); X11-like protein binding (1); ATP-dependent protein binding (12); laminin binding (32); proteoglycan binding (41); angiostatin binding (4); phosphatidylinositol 3-kinase binding (43); insulin binding (5); insulin receptor substrate binding (15); transmembrane transporter binding (181); S100 protein binding (20); bone sialoprotein binding (1); alpha-catenin binding (12); gamma-catenin binding (11); dynein light chain binding (11); dynein heavy chain binding (14); dynein intermediate chain binding (36); TRAIL binding (3); SMAD binding (84)
Aspect: molecular function
Further genes annotated only to more specific terms: 6181
Evidence codes: IDA direct assay; IPI physical interaction; ISS sequence or structural similarity

Genes annotated directly, continued:
- Rit2 (Ras-like without CAAX 2): enables, IPI with UniProtKB:Q01959 PMID:21957239
- Rnf157: enables, IPI with UniProtKB:O00213 PMID:25342469
- Rnf4: enables, IPI with UniProtKB:P27695 PMID:20696907; IPI with UniProtKB:Q13569 PMID:20696907; IPI with UniProtKB:P61956 PMID:21252943; IPI with UniProtKB:P51668 PMID:21857666
- Rnf40: enables, IPI with UniProtKB:O14933 PMID:12121982; IPI with Stx1b PMID:12121982
- Robo1: enables, IPI with UniProtKB:O94813 PMID:10102268; IPI with Dcc PMID:21215373
- Rock2 (Rho-associated coiled-coil containing protein kinase 2): enables, IPI with UniProtKB:P19105 PMID:21457715
- Rph3a: enables, IPI with Rab3a PMID:10025402; IPI with Snap25 PMID:16763567; IPI with Rab3a PMID:16763567; IPI with Dlg4 PMID:26679993; 2 more
- Rpl4: enables, IPI with Rbm3 PMID:15684048
- Rpl5: enables, IPI with Ppp1cb PMID:7649987
- Rps10: enables, IPI with UniProtKB:Q9R0N3 (occurs in type B pancreatic cell) PMID:24882364
- Rps13l1: enables, IPI with UniProtKB:Q9R0N3 (occurs in type B pancreatic cell) PMID:24882364
- Rps18: enables, IPI with UniProtKB:Q9R0N3 (occurs in type B pancreatic cell) PMID:24882364
- Rps18l1: enables, IPI with UniProtKB:Q9R0N3 (occurs in type B pancreatic cell) PMID:24882364
- Rps19: enables, IPI with UniProtKB:Q8C6B9 PMID:16289379
- Rps23: enables, IPI with Eipr1 PMID:27191843
- Rps3: enables, IPI with UniProtKB:Q9R0N3 (occurs in type B pancreatic cell) PMID:24882364
- Rps3a: enables, IPI with UniProtKB:Q9R0N3 (occurs in type B pancreatic cell) PMID:24882364
- Rps6kb1: enables, IPI with UniProtKB:Q8N122 PMID:12150926; IPI with Ppp1r9a PMID:9653190
- Rras: enables, IPI with Rgs14 PMID:19319189
- Rtn2: enables, IPI with Slc1a1 PMID:18096700; IPI with Arl6ip5 PMID:18096700
- Rtn4 (reticulon 4): enables, IPI with Rtn4r PMID:15673660
- Rtn4r: enables, IPI with UniProtKB:Q96FE5 PMID:14966521; IPI with Mag PMID:15673660; IPI with Rtn4 PMID:15673660; IPI with Mag PMID:19420245
- Rtn4rl2 (reticulon 4 receptor-like 2): enables, IPI with Mag PMID:15673660; IPI with Mag PMID:19420245
- Runx2: enables, IPI with Ubtf PMID:17251981; IPI with Olfm2 PMID:28062493
- S100a1: enables, IPI with UniProtKB:P07900 PMID:14638689; IPI with UniProtKB:P26882 PMID:14638689; IPI with UniProtKB:Q02790 PMID:14638689; IPI with UniProtKB:Q63495 PMID:19910580; 2 more
- S100a10: enables, IPI with Scn10a (occurs in plasma membrane) PMID:12050667; IPI with Scn10a (occurs in plasma membrane) PMID:12591166
- S100b: enables, IPI with UniProtKB:Q63495 PMID:19910580
- Safb: enables, IPI with UniProtKB:Q96SB4 PMID:11509566
- Scfd1: enables, IPI with Stx5 PMID:11879635; IPI with Stx18 PMID:11879635; IPI with UniProtKB:P83436 PMID:19536132; IPI with UniProtKB:Q96JB2 PMID:19536132; 1 more
- Scg5: enables, IPI with Pcsk2 PMID:16286464
- Scn10a: enables, IPI with S100a10 (occurs in plasma membrane) PMID:12050667; IPI with S100a10 (occurs in plasma membrane) PMID:12591166; IPI with Prx PMID:12591166; IPI with Pdzd2 PMID:12591166; 1 more
- Scn11a: enables, IPI with Fgf12 PMID:12401812
- Scn1b: enables, IPI with Syt1 PMID:10737807; IPI with Nfasc PMID:11470829
- Scn2a: enables, IPI with Syt1 PMID:10737807; IPI with UniProtKB:P07463 PMID:21439835
- Scn5a: enables, IPI with Ank3 PMID:15579534; IPI with UniProtKB:Q562C0 PMID:19661460
- Scn8a: enables, IPI with UniProtKB:Q92913 PMID:15282281
- Sdc1: enables, IPI with Sdc2 PMID:26601939; IPI with UniProtKB:P12025 PMID:9089390
- Sdc2 (syndecan 2): enables, IPI with Sdc3 PMID:11356864; IPI with Sdc1 PMID:26601939; IPI with Sdc3 PMID:26601939; IPI with Sdc4 PMID:26601939
- Sdc3: enables, IPI with Sdc2 PMID:11356864; IPI with Sema5a PMID:15603739; IPI with Sdc2 PMID:26601939; IPI with UniProtKB:P12025 PMID:9089390; 1 more
- Sdc4: enables, IPI with UniProtKB:P04937 PMID:10640397; IPI with Prkca PMID:12571249; IPI with Sdc2 PMID:26601939
- Selenof: enables, IPI with Uggt1 PMID:11278576
- Septin12: enables, IPI with UniProtKB:O43236 PMID:17685441; IPI with UniProtKB:Q15019 PMID:17685441; IPI with UniProtKB:Q16181 PMID:17685441; IPI with UniProtKB:Q8WYJ6 PMID:17685441; 2 more
- Septin5: enables, IPI with Septin12 PMID:17685441; IPI with UniProtKB:Q9JJM9 PMID:17685441
- Set: enables, IPI with UniProtKB:Q9R0N3 (occurs in type B pancreatic cell) PMID:24882364
- Setsip: enables, IPI with UniProtKB:Q9R0N3 (occurs in type B pancreatic cell) PMID:24882364
- Sgta: enables, IPI with Hspa8 PMID:15708368; IPI with Hsp90aa1 PMID:15708368
- Sh2b1: enables, IPI with UniProtKB:P07949 PMID:16569669; IPI with UniProtKB:P07949 PMID:17471236
- Sh3bp5: enables, IPI with UniProtKB:P45984 PMID:15158451; IPI with UniProtKB:P53778 PMID:15158451
- Sh3gl1: enables, IPI with UniProtKB:Q70E73 (occurs in plasma membrane) PMID:24076656; IPI with UniProtKB:O43295 PMID:25819436
- Sh3gl2: enables, IPI with Dnm1 PMID:17437541; IPI with UniProtKB:O43295 PMID:25819436; IPI with Dnm1 PMID:9238017; IPI with Synj1 PMID:9238017; 3 more
- Sh3gl3 (SH3 domain containing GRB2 like 3, endophilin A3): enables, IPI with Dnm1 PMID:9238017; IPI with Synj1 PMID:9238017
- Sh3kbp1: enables, IPI with Arhgap27 PMID:15147912; IPI with UniProtKB:Q15811-2 PMID:19166927
- Sh3rf1: enables, IPI with Siah1 PMID:16230351; IPI with Sh3rf2 PMID:22128169
- Sh3rf2: enables, IPI with Map3k10, Mapk8ip3, Mapk8ip2, Dlk1 PMID:22128169
- Shank1: enables, IPI with Dlg4 PMID:10433268; IPI with Dlgap1 PMID:10433268; IPI with Dlgap1 PMID:10488079; IPI with Dlg4 PMID:11178875; 9 more
- Shank2: enables, IPI with UniProtKB:Q9ES28-2 PMID:12626503; IPI with UniProtKB:P13569 PMID:14679199; IPI with UniProtKB:Q99JE6 (occurs in neuron projection membrane) PMID:15632121; IPI with Slc9a3 PMID:16293618; 3 more
- Shank3: enables, IPI with UniProtKB:P97838 PMID:10433269; IPI with UniProtKB:Q9ES28-2 PMID:12626503; IPI with Lzts3 PMID:16522626; IPI with Abi1 PMID:17304222
- Sharpin: enables, IPI with Shank1 (occurs in dendrite; occurs in excitatory synapse) PMID:11178875
- Shc1: enables, IPI with Grb2 PMID:11694516
- Shtn1 (shootin 1): enables, IPI with Pik3r1 PMID:17030985
- Siah1: enables, IPI with Gapdh PMID:15951807; IPI with Sh3rf1 PMID:16230351; IPI with Gapdh PMID:19607794; IPI with UniProtKB:O88778 PMID:23403927; 1 more
- Sigmar1 (sigma non-opioid intracellular receptor 1): enables, IPI with Hspa5 PMID:17981125; IPI with UniProtKB:P63141 PMID:23332758
- Sik1: enables, IPI with Atp1a1 PMID:17939993; IPI with Ppme1 PMID:17939993
- Sipa1l1: enables, IPI with Dlg4 PMID:11502259; IPI with Lzts3 PMID:16522626; IPI with Pdlim5 PMID:19900557; IPI with Pdlim7 PMID:19900557
- Sirpa: enables, IPI with Nphs1 PMID:22747997; IPI with Ptpn11 PMID:8810330; IPI with UniProtKB:Q06124 PMID:8810330; IPI with UniProtKB:Q06124 PMID:9535915
- Skap1: enables, IPI with UniProtKB:O35601, UniProtKB:P25911, UniProtKB:Q9QZE2 PMID:12681493
- Skp1: enables, IPI with Cdc6 PMID:18356301; IPI with Ccna2 PMID:18356301; IPI with UniProtKB:P39949 PMID:18356301
- Slc12a5: enables, IPI with UniProtKB:Q7TPH6 PMID:18769030
- Slc16a1: enables, IPI with Bsg PMID:11719518; IPI with UniProtKB:P35613 PMID:17127621
- Slc16a7: enables, IPI with Emb PMID:15917240
- Slc1a1: enables, IPI with Rtn2 PMID:18096700
- Slc22a3: enables, IPI with UniProtKB:Q9WV19 PMID:11238452; IPI with UniProtKB:Q9WVI9 PMID:11238452
- Slc2a1: enables, IPI with UniProtKB:O43765 PMID:15708368
- Slc2a4: enables, IPI with Gapdh PMID:16396496; IPI with Actn4 PMID:16396496
- Slc30a1: enables, IPI with UniProtKB:P54288 PMID:28091657
- Slc50a1: enables, IPI with Trpv2 PMID:14991772
- Slc5a7: enables, IPI with UniProtKB:Q92503 PMID:17092608
- Slc6a4 (solute carrier family 6 member 4): enables, IPI with Scamp2 PMID:16870614
- Slc6a6: enables, IPI with Nherf1 (occurs in brain) PMID:29491210
- Slc6a9: enables, IPI with Exoc4 PMID:16181645; IPI with Exoc3 PMID:16181645; IPI with UniProtKB:Q9NV70 PMID:16181645; IPI with Dlg4 PMID:16271045
- Slc9a1: enables, IPI with Chp2 PMID:12576672; IPI with UniProtKB:Q96BS2 PMID:18321853
- Slc9a3: enables, IPI with Chp2 PMID:12576672; IPI with Shank2 PMID:16293618; IPI with Arhgef7 PMID:20080968; IPI with Shank2 PMID:20080968
- Slc9a9: enables, IPI with Chp1 PMID:21858920; IPI with Rack1 PMID:21858920
- Slit1: enables, IPI with Grem1 PMID:15528323; IPI with UniProtKB:Q61477 PMID:15528323
- Slit2: enables, IPI with Grem1 PMID:15528323; IPI with UniProtKB:Q61477 PMID:15528323
- Smad2: enables, IPI with Akt1 PMID:16362038; IPI with UniProtKB:O35740 PMID:16619037
- Smad3: enables, IPI with Akt1 PMID:16362038; IPI with UniProtKB:O35740 PMID:16619037; IPI with UniProtKB:P59595 PMID:18055455
- Smad7: enables, IPI with Tgfb1i1 PMID:18762808
- Smarca4: enables, IPI with Rb1 PMID:19081374; IPI with Sp1 PMID:19081374; IPI with UniProtKB:Q13547 PMID:19081374; IPI with Ss18l1 PMID:19081374; 4 more
- Snap23: enables, IPI with Ikbkb (occurs in membrane raft) PMID:18692471
- Snap25 (synaptosome associated protein 25): enables, IPI with Srcin1 (occurs in actin cytoskeleton) PMID:10625663; IPI with Napa PMID:11931741; IPI with UniProtKB:P85969 PMID:11931741; IPI with Stx12 PMID:12070131; 19 more
- Snap29: enables, IPI with Ehd1 PMID:15371016; IPI with UniProtKB:Q9EQP2 PMID:15371016; IPI with Eipr1 PMID:27191843
- Snap91: enables, IPI with UniProtKB:P17427 PMID:11756460
- Snca: enables, IPI with Tppp PMID:15590652
- Snd1: enables, IPI with UniProtKB:Q9QZ81 (occurs in type B pancreatic cell) PMID:24882364; IPI with UniProtKB:Q9R0N3 (occurs in type B pancreatic cell) PMID:24882364
- Snrpn: enables, IPI with UniProtKB:Q9UJ70 PMID:37511433
- Snw1 (SNW domain containing 1): enables, IPI with Atp1b4 PMID:17592128
- Snx27 (sorting nexin 27): enables, IPI with Kcnj6 PMID:17828261; IPI with Kcnj9 PMID:17828261; IPI with Kcnj9 PMID:21422294
- Sox10: enables, IPI with UniProtKB:Q13287 (occurs in nucleus) PMID:16214168
- Sox11: enables, IPI with UniProtKB:P56222 PMID:12637543; IPI with Pou5f1 PMID:12637543
- Sp1: enables, IPI with Nfya PMID:10393239; IPI with UniProtKB:Q8K1P7 PMID:19081374
- Spaca9: enables, IPI with UniProtKB:Q0VD86 PMID:18756329
- Spn: enables, IPI with UniProtKB:P26040, UniProtKB:P26041, UniProtKB:P26043 PMID:9472040
- Sptan1: enables, IPI with Nphs1 PMID:15994232
- Sqstm1: enables, IPI with Nup62 PMID:9177193
- Sra1 (steroid receptor RNA activator 1): enables, IPI with Ar PMID:12350225
- Src: enables, IPI with UniProtKB:P18031 PMID:12023880; IPI with Ptprr PMID:12526090; IPI with Cacna1c PMID:16352297; IPI with Pdgfrb PMID:16530387; 3 more
- Srcin1: enables, IPI with Snap25 (occurs in actin cytoskeleton) PMID:10625663
- Srek1: enables, IPI with UniProtKB:P38159 PMID:14559993; IPI with UniProtKB:P84103 PMID:14559993; IPI with UniProtKB:Q15424 PMID:14559993; IPI with UniProtKB:Q16629 PMID:14559993; 1 more
- Srsf7: enables, IPI with Dyrk1a PMID:21215488
- Ss18l1: enables, IPI with UniProtKB:Q09472 PMID:14716005; IPI with UniProtKB:Q92793 PMID:14716005; IPI with UniProtKB:Q8K1P7 PMID:19081374
- Ssb: enables, IPI with Sumo1 PMID:17646655
- Ssbl1: enables, IPI with Sumo1 PMID:17646655
- Sstr4: enables, IPI with Dlg4 PMID:17950729
- St13: enables, IPI with Esr1 PMID:21808025
- Stat3: enables, IPI with Rac1 (occurs in macrophage) PMID:16055727; IPI with UniProtKB:O13097 PMID:17954917
- Stim2 (stromal interaction molecule 2): enables, IPI with Orai1 (occurs in cell body) PMID:23711249
- Stk17b: enables, IPI with Rhov PMID:11481038; IPI with Chp1 PMID:12966074; IPI with Chp1 (occurs in nucleus) PMID:12966074; IPI with Chp1 (occurs in nucleus) PMID:21374135
- Stmn3: enables, IPI with Rasgrf1 PMID:17135267
- Ston2: enables, IPI with Cops4 PMID:21102408; IPI with Tor1a PMID:21102408
- Stub1: enables, IPI with UniProtKB:P0DMW0 PMID:19237536; IPI with Myocd PMID:19237536; IPI with Esr1 PMID:21808025; IPI with Esr2 PMID:21808025
- Stx12: enables, IPI with Nsg1 PMID:12070131; IPI with Snap25 PMID:12070131; IPI with Nsg1, Gria2, Grip1 PMID:16037816; IPI with Nsg1, Grip1 PMID:16037816; 1 more
- Stx17: enables, IPI with Scfd1 PMID:10930465; IPI with UniProtKB:P49755 PMID:21545355; IPI with UniProtKB:Q9BVK6 PMID:21545355
- Stx18: enables, IPI with Scfd1 PMID:11879635
- Stx1a: enables, IPI with Syt1 PMID:10397765; IPI with Syt4 PMID:10397765; IPI with Stxbp1 PMID:10746715; IPI with Slc6a4 PMID:11709063; 38 more
- Stx1b: enables, IPI with Stxbp1 PMID:12093152; IPI with Rnf40 PMID:12121982
- Stx2: enables, IPI with Syt1 PMID:10397765; IPI with Syt4 PMID:10397765; IPI with Stxbp1 PMID:17442889
- Stx3: enables, IPI with Syt1 PMID:10397765; IPI with Syt4 PMID:10397765; IPI with Snap25 PMID:16598260; IPI with Stxbp1 PMID:17442889
- Stx4: enables, IPI with Syt1 PMID:10397765; IPI with Syt4 PMID:10397765; IPI with UniProtKB:Q60770 PMID:19116655; IPI with Vamp2 PMID:23380067; 3 more
- Stx5 (syntaxin 5): enables, IPI with Scfd1 PMID:11879635; IPI with Uso1 (occurs in Golgi membrane) PMID:11927603; IPI with Gosr1 (occurs in Golgi membrane) PMID:11927603
- Stx6 (syntaxin 6): enables, IPI with UniProtKB:Q15075 PMID:10506127; IPI with Syt4 PMID:16618809; IPI with UniProtKB:A0JNW5 PMID:20163565; IPI with Vps45 PMID:9243506; 1 more
- Stxbp1: enables, IPI with Stx1a PMID:10746715; IPI with Stx1a PMID:12093152; IPI with Stx1b PMID:12093152; IPI with Stx1a PMID:17301226; 14 more
- Sumo1: enables, IPI with Grik2 PMID:17486098; IPI with UniProtKB:P38656 PMID:17646655; IPI with Grik2 PMID:22089239; IPI with Grik2 PMID:22483987
- Sumo2: enables, IPI with Rara PMID:19850744; IPI with UniProtKB:P10276 PMID:19850744
- Sv2a: enables, IPI with UniProtKB:O00213 (occurs in cell body; occurs in neuron projection) PMID:24284412; IPI with UniProtKB:P0DPI0 PMID:24583011; IPI with Syt1 PMID:8910372
- Sv2c: enables, IPI with UniProtKB:P0DPI0 PMID:16545378; IPI with UniProtKB:P0DPI0 PMID:24583011
- Syk: enables, IPI with Plscr1 PMID:18579528
- Syn1: enables, IPI with Nos1ap PMID:11867766
- Syn2: enables, IPI with Nos1ap PMID:11867766; IPI with Stxbp1 PMID:17442889
- Syn3: enables, IPI with Nos1ap PMID:11867766; IPI with Stxbp1 PMID:17442889
- Syngap1: enables, IPI with Dlg4 PMID:16054660; IPI with Klhl17 PMID:16054660; IPI with Pdzk1 PMID:16054660
- Synj1 (synaptojanin 1): enables, IPI with UniProtKB:Q99962 PMID:10764144; IPI with UniProtKB:Q12965 PMID:17257598; IPI with UniProtKB:Q99962 PMID:17257598; IPI with UniProtKB:Q96RF0 PMID:20427313; 3 more
- Synj2bp: enables, IPI with Synj2 PMID:10357812
- Syp: enables, IPI with Oprm1 PMID:17005904; IPI with UniProtKB:Q9QWI6-2 PMID:18662323; IPI with Itm2b PMID:29476059
- Syt1: enables, IPI with Scn2a PMID:10737807; IPI with Scn1b PMID:10737807; IPI with UniProtKB:Q8WXE9 PMID:11454741; IPI with UniProtKB:P18484 PMID:11502761; 17 more
- Syt11: enables, IPI with Tanc2 PMID:30021165
- Syt12: enables, IPI with Syt1 PMID:17190793
- Syt2: enables, IPI with UniProtKB:Q9H4A3 PMID:15350218; IPI with Wnk1 PMID:15350218; IPI with UniProtKB:P10844 PMID:16545378; IPI with UniProtKB:P10844 PMID:17167421; 2 more
- Syt3: enables, IPI with Gria2 PMID:30545844; IPI with Syt1 (occurs in brain) PMID:9830048
- Syt4: enables, IPI with Syt1 PMID:18046461; IPI with Mapk8 PMID:18046461; IPI with Mapk10 PMID:18046461; IPI with Kif1a PMID:29166604; 3 more
- Syt7: enables, IPI with UniProtKB:O35526 PMID:26437117
- Syvn1 (synoviolin 1): enables, IPI with UniProtKB:E9PT53 PMID:20160352
- Tab2 (TGF-beta activated kinase 1/MAP3K7 binding protein 2): enables, IPI with Numbl PMID:18299187
- Tamalin (trafficking regulator and scaffold protein tamalin): enables, IPI with Apba2 PMID:12586822; IPI with Magi2 PMID:12586822; IPI with Dlg4 PMID:12586822; IPI with UniProtKB:P97838 PMID:12586822; 2 more
- Tanc1: enables, IPI with UniProtKB:Q9UKE5 PMID:18930710
- Tanc2: enables, IPI with Kif1a PMID:30021165; IPI with Syt11, Syt4 PMID:30021165
- Taok1: enables, IPI with Tesk1 PMID:18216281; IPI with UniProtKB:Q7Z699 PMID:18216281
- Tap1: enables, IPI with Tap2 PMID:18802093; IPI with UniProtKB:Q77CE4, Tapbp PMID:18802093; IPI with Tapbp PMID:18802093
- Tap2: enables, IPI with UniProtKB:P36370, UniProtKB:Q77CE4 PMID:18802093; IPI with UniProtKB:Q77CE4 PMID:18802093; IPI with Tapbp PMID:18802093
- Tcf3: enables, IPI with Id2 PMID:15831523; IPI with UniProtKB:B2RWS6 PMID:19828133; IPI with Sox9 PMID:19828133
- Tenm2: enables, IPI with Adgrl1 PMID:21724987
- Tert: enables, IPI with Hnrnpa2b1 (part of telomere maintenance via telomere lengthening) PMID:23184978
- Tesk1: enables, IPI with UniProtKB:P31946 PMID:11555644; IPI with UniProtKB:Q9NVD7 PMID:15817463; IPI with UniProtKB:O43597 PMID:17974561; IPI with UniProtKB:O43610 PMID:17974561; 5 more
- Tfap2a: enables, IPI with UniProtKB:P49418 PMID:17762867
- Tfpt: enables, IPI with Nol3 PMID:10644725; IPI with Pawr PMID:16229834; IPI with Pawr (occurs in actin filament) PMID:16229834
- Tfrc: enables, IPI with UniProtKB:O14863 PMID:26728129; IPI with UniProtKB:Q9BRI3 PMID:26728129
- Tg (thyroglobulin): enables, IPI with UniProtKB:Q99523 PMID:18687776; IPI with Hspa5 PMID:7916014; IPI with Pdia4 PMID:7916014
- Tgfa: enables, IPI with UniProtKB:Q9H190 PMID:11102519
- Tgfbr2: enables, IPI with Tgfbr3 PMID:8106553
- Tgfbr3: enables, IPI with UniProtKB:P61812 PMID:7852346; IPI with Tgfbr2 PMID:8106553
- Tgoln2: enables, IPI with Ap2m1 PMID:9162036; IPI with Ap2m1 PMID:9341158
- Th: enables, IPI with Nt5dc2 PMID:31279527; IPI with Nt5dc2 PMID:38382359
- Thy1: enables, IPI with UniProtKB:P05106 PMID:11470407
- Timeless: enables, IPI with Per2 PMID:11112428
- Timp1: enables, IPI with Lrp2 PMID:28659595
- Tjp1: enables, IPI with Gja1 PMID:29021339
- Tle3: enables, IPI with Foxa2 PMID:10748198
- Tmed10: enables, IPI with UniProtKB:Q9R064 (occurs in Golgi membrane) PMID:11739402
- Tmed2: enables, IPI with UniProtKB:O35254 (occurs in Golgi membrane) PMID:11739402; IPI with UniProtKB:Q9R064 (occurs in Golgi membrane) PMID:11739402; IPI with F2rl1 PMID:17693410
- Tmed9: enables, IPI with UniProtKB:Q9R064 (occurs in Golgi membrane) PMID:11739402
- Tmem106b: enables, IPI with UniProtKB:Q63560 PMID:24357581
- Tnfaip1: enables, IPI with Pcna PMID:15726626
- Tnni3: enables, IPI with UniProtKB:Q5VU43-11 PMID:21569246
- Tomm22: enables, IPI with Ppp2r2b PMID:15923182
- Tomm40: enables, IPI with Cyp1a1 PMID:19401463
- Tor1a (torsin family 1, member A): enables, IPI with Ston2 PMID:21102408
- Tor1aip1: enables, IPI with Atp1b4 PMID:17592128; IPI with Ppp1ca PMID:24116158; IPI with Ppp1cc PMID:24116158
- Tox3: enables, IPI with Creb1 PMID:19196971; IPI with UniProtKB:Q6JHU9 PMID:19196971
- Tp53: enables, IPI with UniProtKB:Q16594 PMID:11278372; IPI with Gnl3 PMID:12464630; IPI with Wt1 PMID:8389468
- Tppp: enables, IPI with Snca PMID:15590652
- Tprg1l: enables, IPI with UniProtKB:O88737 PMID:17869247
- Trak2: enables, IPI with Ogt PMID:12435728; IPI with UniProtKB:Q8VI64 PMID:19528298; IPI with UniProtKB:Q12840 PMID:24161670
- Trim2: enables, IPI with UniProtKB:O54918 PMID:21478148
- Trio (trio Rho guanine nucleotide exchange factor): enables, IPI with Nlgn1 PMID:31801062
- Trpm7: enables, IPI with Plcb1 PMID:11161216
- Trpm8: enables, IPI with UniProtKB:P50148 PMID:22750945
- Trpv1: enables, IPI with UniProtKB:P0CH43 PMID:20510930; IPI with UniProtKB:P0CH43 PMID:27281200
- Trpv2: enables, IPI with Slc50a1 PMID:14991772
- Trpv4: enables, IPI with Aqp4 PMID:21262839
- Tshz3: enables, IPI with Apbb1 PMID:19343227
- Ttbk1: enables, IPI with UniProtKB:Q9UPY8 (occurs in brain) PMID:26323690
- Ttc1: enables, IPI with Dync1i1 PMID:14985359
- Tuba1a: enables, IPI with UniProtKB:Q15049 (occurs in glioblast) PMID:19931615
- Tubb3: enables, IPI with UniProtKB:Q9R0N3 (occurs in type B pancreatic cell) PMID:24882364
- Tubb4a: enables, IPI with UniProtKB:Q9R0N3 (occurs in type B pancreatic cell) PMID:24882364
- Tubb4b: enables, IPI with UniProtKB:Q9R0N3 (occurs in type B pancreatic cell) PMID:24882364
- Tubb5: enables, IPI with UniProtKB:Q9R0N3 (occurs in type B pancreatic cell) PMID:24882364
- Tubb6 (tubulin, beta 6 class V): enables, IPI with UniProtKB:Q9R0N3 (occurs in type B pancreatic cell) PMID:24882364
- Tubg1 (tubulin, gamma 1): enables, IPI with Dnm2 PMID:15048127
- Uba1: enables, IPI with UniProtKB:Q9H2C0 PMID:16227972
- Ube2i: enables, IPI with Grik2 PMID:17486098; IPI with Rasd2 PMID:19498170
- Ubtf: enables, IPI with UniProtKB:Q9Z2J9 PMID:17251981
- Ucn: enables, IPI with Crhr1 PMID:24290358
- Ufd1: enables, IPI with Nploc4 (occurs in cytosol) PMID:10811609
- Uggt1: enables, IPI with Selenof PMID:10764828; IPI with Selenof PMID:11278576
- Unc119 (unc-119 lipid binding chaperone): enables, IPI with Arl2 PMID:12527357
- Unc13a: enables, IPI with Rims1 (occurs in brain) PMID:11343654; IPI with Rims2 PMID:16732694
- Unc13b: enables, IPI with Rims1 (occurs in brain) PMID:11343654
- Unc5b: enables, IPI with Agap2 (occurs in cell body; occurs in neuron projection) PMID:18469807; IPI with UniProtKB:P30154 PMID:21172653
- Uqcrq: enables, IPI with Eipr1 PMID:27191843
- Uso1 (USO1 vesicle transport factor): enables, IPI with Golga2 PMID:10679020; IPI with Golga2 PMID:10769027; IPI with Stx5 (occurs in Golgi membrane) PMID:11927603; IPI with Gosr1 (occurs in Golgi membrane) PMID:11927603; 3 more
- Usp2 (ubiquitin specific peptidase 2): enables, IPI with UniProtKB:O35973 PMID:23213472
- Vamp1: enables, IPI with Stx12 PMID:17717530
- Vamp2: enables, IPI with Cdc42 PMID:15537656; IPI with Prkd3 PMID:17196367; IPI with UniProtKB:Q60770 PMID:19116655; IPI with Snap25 PMID:19571812; 8 more
- Vamp3: enables, IPI with UniProtKB:Q9ES83 PMID:20057356
- Vamp7 (vesicle-associated membrane protein 7): enables, IPI with UniProtKB:Q96NW4 PMID:19745841
- Vamp8: enables, IPI with UniProtKB:Q7Z6P3 PMID:33641252
- Vapa: enables, IPI with Osbpl1a PMID:16004875
- Vcp: enables, IPI with Nsfl1c (occurs in cytosol) PMID:10811609; IPI with Nsfl1c (occurs in cytosol) PMID:16601695; IPI with Nsfl1c (occurs in cytosol) PMID:20691684; IPI with Nsfl1c (occurs in cytosol) PMID:9214505
- Vdac1: enables, IPI with Itpr1, Hspa9 PMID:17178908; IPI with UniProtKB:Q07812 PMID:9843949
- Vim: enables, IPI with Rab8b PMID:12639940
- Vmp1: enables, IPI with UniProtKB:Q14457 PMID:17724469; IPI with UniProtKB:Q14457 PMID:23316280
- Vps18: enables, IPI with Hook1 PMID:14668490
- Vps33a (VPS33A core subunit of CORVET and HOPS complexes): enables, IPI with UniProtKB:Q9H270 PMID:11382755; IPI with UniProtKB:Q9P253 PMID:11382755
- Vps45: enables, IPI with UniProtKB:Q8BVI5 PMID:18337752; IPI with Stx6 PMID:9243506
- Vps50: enables, IPI with Eipr1 PMID:27191843
- Vps51: enables, IPI with Eipr1 PMID:27191843
- Vps52: enables, IPI with Eipr1 PMID:27191843
- Vps54 (VPS54 subunit of GARP complex): enables, IPI with Eipr1 PMID:27191843
- Vti1a: enables, IPI with UniProtKB:Q9R0N3 PMID:24882364
- Vti1b: enables, IPI with UniProtKB:Q9R0N3 (occurs in type B pancreatic cell) PMID:24882364
- Wasf1: enables, IPI with Gnai3 PMID:16530190; IPI with Gnb1 PMID:16530190; IPI with Actb PMID:16530190
- Wasl: enables, IPI with UniProtKB:Q60598 PMID:15169891; IPI with UniProtKB:Q8X482 PMID:15296718; IPI with UniProtKB:Q8IVI9 PMID:16234328; IPI with Wipf1 PMID:16990791; 9 more
- Wbp2 (WW domain binding protein 2): enables, IPI with Pax8 (occurs in nucleus) PMID:14531730
- Wdr5: enables, IPI with Per1 PMID:15860628
- Wdr54: enables, IPI with Izumo1r PMID:37951137; IPI with Izumo1 PMID:37951137
- Wdr5b: enables, IPI with Per1 PMID:15860628
- Wfs1: enables, IPI with Atf6 PMID:20160352
- Wipf1: enables, IPI with UniProtKB:O08816 PMID:16990791; IPI with Dnm1 PMID:16990791; IPI with Dlg4 PMID:16990791
- Wls: enables, IPI with Oprm1 PMID:20214800
- Wnk1: enables, IPI with Syt2 PMID:15350218; IPI with Wnk1 PMID:16204408
- Wt1: enables, IPI with Tp53 PMID:8389468; IPI with UniProtKB:P0DMW0 PMID:9553041; IPI with UniProtKB:P0DMW1 PMID:9553041
- Xpo1: enables, IPI with UniProtKB:P0DJZ2 PMID:10438867; IPI with Mlxipl PMID:20025850; IPI with Dtnbp1 PMID:20921223
- Yif1b: enables, IPI with Htr1a PMID:18685031
- Ylpm1: enables, IPI with Ppp1ca PMID:17890166
- Ywhab: enables, IPI with UniProtKB:O92972-PRO_0000278742 PMID:10644344
- Ywhae (tyrosine 3-monooxygenase/tryptophan 5-monooxygenase activation protein, epsilon): enables, IPI with UniProtKB:P67828 PMID:19860830; IPI with UniProtKB:Q9UKT5 PMID:21242966
- Ywhag: enables, IPI with UniProtKB:Q5S007 PMID:24351927
- Ywhah: enables, IPI with Numb PMID:17022975
- Ywhaz: enables, IPI with UniProtKB:O54918 PMID:21478148
- Zc3hav1: enables, IPI with UniProtKB:Q9NQT4 PMID:17185417; IPI with UniProtKB:Q9NQT5 PMID:17185417; IPI with UniProtKB:Q92841 PMID:18334637; IPI with UniProtKB:Q9NQT4 PMID:18334637; 5 more
- Zfp335: enables, IPI with Cnot9 PMID:18180299
- Zfp365: enables, IPI with Disc1 PMID:17389905

Genes annotated directly: enables, ISS (8):
- Cd3g (CD3 gamma subunit of T-cell receptor complex)
- Fbxo17 (F-box protein 17)
- Atxn1 (ataxin 1)
- Nbn (nibrin)
- Os9 (OS9, endoplasmic reticulum lectin)
- Gclc (glutamate-cysteine ligase, catalytic subunit)
- Fbxo6 (F-box protein 6)
- Tgfb1 (transforming growth factor, beta 1)
